amyotrophic lateral sclerosis type 23
Homo sapiens, Rat Genome Database disease ontology annotations

An amyotrophic lateral sclerosis that has material basis in heterozygous mutation in the ANXA11 gene on chromosome 10q22.

Identifier: DOID:0080225
Synonyms: ALS23; amyotrophic lateral sclerosis 23
Parent terms: is a amyotrophic lateral sclerosis
Evidence codes: IAGP association of genotype and phenotype; ISS sequence or structural similarity

Genes annotated directly (1):
- ANXA11 (annexin A11): IAGP from ClinVar; IAGP from OMIM; IAGP from ClinVar PMID:16199547; 4 more
